microRNA set: negative regulation of leukocyte tethering or rolling (GO:1903237)
Species: Homo sapiens
Database: miEAA, GO Annotations indirect mature

microRNAs (21):
hsa-miR-1-3p hsa-miR-1-5p hsa-miR-1228-3p hsa-miR-126-3p hsa-miR-126-5p hsa-miR-137-3p hsa-miR-146a-5p hsa-miR-148b-3p hsa-miR-221-3p hsa-miR-23a-3p hsa-miR-31-5p hsa-miR-329-3p hsa-miR-335-5p hsa-miR-362-3p hsa-miR-448 hsa-miR-454-3p hsa-miR-6072 hsa-miR-6765-3p hsa-miR-6891-3p hsa-miR-7152-3p hsa-miR-8485
